GO term: DNA-templated DNA replication
Species: Saccharomyces cerevisiae S288C
Database: Gene Ontology annotations
Description: A DNA replication process that uses parental DNA as a template for the DNA-dependent DNA polymerases that synthesize the new strands.
Identifier: GO:0006261
Synonyms: DNA-dependent DNA replication
Parent terms: is a DNA replication
Child terms with annotated genes: mitochondrial DNA replication (4); DNA replication, synthesis of primer (3); DNA replication initiation (37); DNA strand elongation involved in DNA replication (26); DNA replication termination (4); pre-replicative complex assembly (20); cell cycle DNA replication (41); DNA-templated DNA replication maintenance of fidelity (29)
Aspect: biological process
Evidence codes: IBA biological aspect of ancestor; IDA direct assay; IEA electronic annotation; IGI genetic interaction; IMP mutant phenotype; IPI physical interaction; NAS non-traceable author statement

Genes annotated directly (26):
- YTA7 (chromatin segregase YTA7): involved in, IDA PMID:34471130; IMP PMID:34471130
- PSF2 (DNA replication protein PSF2): involved in, IGI with SLD5 PMID:12730134; IMP PMID:12768207
- PSF1 (DNA replication protein PSF1): involved in, IMP PMID:12730134; IMP PMID:12768207
- DNA2 (bifunctional ATP-dependent DNA helicase/ssDNA endodeoxyribonuclease DNA2): involved in, IMP PMID:7592912; IDA PMID:9710536
- SNF2 (SWI/SNF catalytic subunit SNF2): involved in, IMP PMID:10198436
- SPT16 (chromatin-remodeling protein SPT16): involved in, NAS PMID:12952948; IPI with POL1 PMID:9199353
- ELG1 (Elg1p): involved in, IMP PMID:12912927
- SLX4 (Slx4p): involved in, IGI with SLX1 PMID:12832395
- RFC5 (replication factor C subunit 5): involved in, IDA PMID:10799539; IBA
- ABF1 (DNA-binding protein ABF1): involved in, IDA PMID:11756546
- RFC2 (replication factor C subunit 2): involved in, IDA PMID:10799539; IBA
- SLD5 (DNA replication protein SLD5): involved in, IMP PMID:12730134; IMP PMID:12768207; IEA
- CTF4 (chromatin-binding protein CTF4): involved in, IMP PMID:1448101; IBA
- PSF3 (DNA replication protein PSF3): involved in, IGI with PSF1 PMID:12730134
- SLX1 (endonuclease): involved in, IGI with SLX4 PMID:12832395
- DPB3 (DNA polymerase epsilon noncatalytic subunit): involved in, IDA PMID:14622139; IDA PMID:16369485; IMP PMID:1923754; IBA
- RFC3 (replication factor C subunit 3): involved in, IDA PMID:10799539; IBA
- DPB2 (DNA polymerase epsilon noncatalytic subunit): involved in, IDA PMID:12882968; IDA PMID:14622139; IDA PMID:16369485; IEA; 1 more
- POL2 (DNA polymerase epsilon catalytic subunit): involved in, IDA PMID:14622139; IDA PMID:16369485
- PRI1 (DNA primase subunit PRI1): involved in, IEA
- PRI2 (DNA primase subunit PRI2): involved in, IEA
- DPB4 (DNA polymerase epsilon noncatalytic subunit): involved in, IMP PMID:11024162; IDA PMID:14622139; IDA PMID:16369485
- SWI1 (Swi1p): involved in, IMP PMID:10198436
- RFC1 (replication factor C subunit 1): involved in, IDA PMID:10799539
- RFC4 (replication factor C subunit 4): involved in, IDA PMID:10799539; IBA
- POB3 (FACT complex subunit POB3): involved in, IGI with DNA2 PMID:10924459; IGI with CTF18 PMID:10924459; IGI with POL1 PMID:10924459; IMP PMID:10924459; 2 more

Genes annotated directly: involved in, IBA (4):
POL3, DLS1, MGS1, IPI3

Complexes and other annotated entities (4):
- DNA polymerase epsilon complex: involved in, IDA PMID:16369485
- FACT complex: involved in, NAS PMID:12952948
- DNA replication factor C complex, CTF18 variant: involved in, IDA PMID:40021844
- DNA replication factor C complex, RFC1 variant: involved in, IDA PMID:10799539

Further genes annotated to more specific terms (82):
- ADK1 (adenylate kinase ADK1)
- BMH2 (14-3-3 family protein BMH2)
- CDC45 (DNA replication initiation factor CDC45)
- CDC48 (AAA family ATPase CDC48)
- CDC6 (AAA family ATPase CDC6)
- CDC7 (serine/threonine protein kinase CDC7)
- CDC9 (DNA ligase (ATP) CDC9)
- CHK1 (serine/threonine protein kinase CHK1)
- CHL1 (DNA helicase)
- CLB5 (B-type cyclin CLB5)
- CLB6 (B-type cyclin CLB6)
- CLF1 (Clf1p)
- CSM3 (Csm3p)
- CTF18 (Ctf18p)
- CTF3 (Ctf3p)
- DBF4 (protein serine/threonine kinase activating protein DBF4)
- DIA2 (DNA-binding SCF ubiquitin ligase subunit DIA2)
- DPB11 (protein kinase activating protein DPB11)
- DUN1 (serine/threonine protein kinase DUN1)
- FOB1 (replication fork barrier binding protein FOB1)
- GLC7 (type 1 serine/threonine-protein phosphatase catalytic subunit GLC7)
- IME4 (mRNA (N6-adenosine)-methyltransferase)
- IPI1 (Ipi1p)
- LGE1 (Lge1p)
- MCM10 (Mcm10p)
- MCM2 (MCM DNA helicase complex subunit MCM2)
- MCM3 (MCM DNA helicase complex subunit MCM3)
- MCM4 (MCM DNA helicase complex subunit MCM4)
- MCM5 (MCM DNA helicase complex subunit MCM5)
- MCM6 (MCM DNA helicase complex subunit MCM6)
- MCM7 (DNA replication licensing factor MCM7)
- MHF1 (Mhf1p)
- MHF2 (Mhf2p)
- MIP1 (DNA-directed DNA polymerase gamma MIP1)
- MMS1 (Mms1p)
- MMS22 (Mms22p)
- MMS4 (Mms4p)
- MPH1 (3'-5' DNA helicase)
- MRC1 (chromatin-modulating protein MRC1)
- MSH2 (mismatch repair ATPase MSH2)
- MSH3 (mismatch repair protein MSH3)
- MSH6 (mismatch repair ATPase MSH6)
- MUM2 (Mum2p)
- NOC3 (Noc3p)
- NPL4 (nuclear protein localization protein 4)
- ORC1 (origin recognition complex subunit 1)
- ORC2 (origin recognition complex subunit 2)
- ORC3 (origin recognition complex subunit 3)
- ORC4 (origin recognition complex subunit 4)
- ORC5 (origin recognition complex subunit 5)
- ORC6 (origin recognition complex subunit 6)
- PIF1 (DNA helicase PIF1)
- POL1 (DNA-directed DNA polymerase alpha catalytic subunit POL1)
- POL12 (DNA-directed DNA polymerase alpha subunit POL12)
- POL30 (proliferating cell nuclear antigen)
- POL31 (DNA-directed DNA polymerase delta subunit POL31)
- POL32 (DNA polymerase delta subunit POL32)
- PPS1 (tyrosine/serine/threonine protein phosphatase PPS1)
- RAD5 (DNA helicase RAD5)
- RAD51 (recombinase RAD51)
- RAD53 (serine/threonine/tyrosine protein kinase RAD53)
- RIF1 (DNA-binding protein RIF1)
- RIM1 (Rim1p)
- RIM4 (Rim4p)
- RIX1 (Rix1p)
- RNH1 (RNA-DNA hybrid ribonuclease)
- RNH201 (ribonuclease H2 catalytic subunit RNH201)
- RPO41 (DNA-directed RNA polymerase)
- RRM3 (DNA helicase)
- RTT101 (cullin RTT101)
- SEN1 (DNA/RNA helicase SEN1)
- SIR3 (chromatin-silencing protein SIR3)
- SLD2 (Sld2p)
- SLD3 (Sld3p)
- SUV3 (ATP-dependent RNA helicase SUV3)
- TAH11 (Tah11p)
- TOF1 (Tof1p)
- TOP1 (DNA topoisomerase 1)
- TOP2 (DNA topoisomerase 2)
- UBP10 (ubiquitin-specific protease UBP10)
- UFD1 (polyubiquitin-binding protein UFD1)
- YEN1 (crossover junction endodeoxyribonuclease)
